ZNF135
Homo sapiens, Harmonizome dataset Pathway Commons Protein-Protein Interactions

zinc finger protein 135.  (NCBI Entrez Gene Database, 7694)

Link: http://www.ncbi.nlm.nih.gov/gene/7694
Set type: interacting protein
Association: protein-protein associations from low-throughput or high-throughput protein-protein interaction data
Measurement: association by data aggregation

Genes (7):
ANXA7, CDKN1A, GADD45A, GSK3B, RAP1B, RCC1, UBC
